Set: abnormality of the female genitalia
Species: Homo sapiens
Database: Harmonizome dataset HPO Gene-Disease Associations
Description: Abnormality of the female genital system. (Human Phenotype Ontology, HP_0010460)
Link: http://compbio.charite.de/hpoweb/showterm?id=HP:0010460
Set type: phenotype
Association: gene-phenotype associations by mapping disease genes to disease phenotypes
Measurement: association by data aggregation

Genes (371):
AARS2, ABCD3, AGGF1, AGPAT2, AIP, AIRE, AKT1, AKT2, ALMS1, ANOS1, ANTXR1, ANTXR2, APC, AR, ARL6, ARMC5, ARVCF, ATIC, ATM, ATR, AXIN1, AXIN2, B3GLCT, BAX, BAZ1B,
BBIP1, BBS1, BBS10, BBS12, BBS2, BBS4, BBS5, BBS7, BBS9, BCOR, BMP15, BMP4, BMPR1A, BMPR1B, BRCA1, BRCA2, BRIP1, BSCL2, BUB1, BUB1B, BUB3, CARD9, CAV1, CBX2, CCNQ,
CD96, CDC6, CDH1, CDT1, CEP290, CEP57, CHD7, CHRM3, CHRNG, CLEC7A, CLIP2, CLPP, COL3A1, COL7A1, COMT, COX7B, CREBBP, CTC1, CTDP1, CTNNB1, CXCR4, CYP11B1, CYP17A1, CYP19A1, DCAF17,
DCC, DHCR24, DHCR7, DHH, DIAPH2, DKC1, DLL3, DMRT1, DMRT2, DUSP6, EIF2B1, EIF2B2, EIF2B3, EIF2B4, EIF2B5, ELN, EP300, EPCAM, ERCC4, ERCC8, ESCO2, ESR1, EVC, EVC2, EWSR1,
F10, F2, F5, F7, FANCA, FANCB, FANCC, FANCD2, FANCE, FANCF, FANCG, FANCI, FANCL, FANCM, FEZF1, FGA, FGB, FGF17, FGF20, FGF8, FGFR1, FGFR2, FGFR3, FGG, FH,
FIGLA, FLCN, FLRT3, FMR1, FOS, FOXL2, FRAS1, FREM1, FREM2, FSHB, FSHR, GABRD, GALT, GATA3, GATA4, GFI1B, GHR, GNAS, GNRHR, GP1BA, GP1BB, GP6, GP9, GRIP1, GTF2I,
GTF2IRD1, H6PD, HARS2, HBB, HCCS, HDAC8, HES7, HESX1, HFE, HFM1, HIRA, HMGA2, HNF1A, HNF1B, HOXA13, HOXD13, HS6ST1, HSD17B4, HYLS1, IDH1, IDH2, IFT27, IL10RB, IL17F, IL17RA,
IL17RD, INSR, IRF6, ITGA2B, ITGA8, ITGB3, KAT6B, KCNAB2, KIF7, KISS1R, KLLN, KRAS, LARS2, LFNG, LHX1, LHX4, LIG4, LIMK1, LMNA, LRP2, LRRFIP2, LZTFL1, MAP3K1, MCC, MCFD2,
MESP2, MKKS, MKS1, MLH1, MLH3, MNX1, MSH2, MSH6, MSX1, MYH9, NBEAL2, NBN, NDN, NHP2, NIN, NIPBL, NOBOX, NOP10, NPHP1, NR0B1, NR3C1, NR5A1, NRAS, NSDHL, NSMF,
NSUN2, OFD1, ORC1, ORC4, ORC6, PALB2, PAPSS2, PAX2, PAX3, PCNT, PCSK1, PDE4D, PDGFRL, PEX1, PEX10, PEX11B, PEX12, PEX13, PEX14, PEX16, PEX19, PEX2, PEX26, PEX3, PEX5,
PEX6, PHGDH, PIK3CA, PLAU, PLG, PLIN1, PMM2, PMS1, PMS2, POC1A, POF1B, POLG, POR, PORCN, PPARG, PPP1R3A, PRDM16, PRKAR1A, PRKN, PRLR, PROK2, PROKR2, PSMC3IP, PTCH1, PTCH2,
PTEN, PTH1R, PTPN11, PTPN12, PTPRJ, RAB18, RAB3GAP1, RAB3GAP2, RAD21, RAD51C, RAD54B, RARB, RBM8A, RECQL4, RET, RFC2, RIPK4, RNF216, ROR2, RPS6KA3, RTEL1, SALL1, SALL4, SDCCAG8, SDHB,
SDHC, SDHD, SEMA3A, SEMA3E, SERPINE1, SETBP1, SF3B4, SKI, SLX4, SMAD3, SMC1A, SMC3, SNRPN, SOX10, SOX18, SOX3, SOX9, SPRY4, SRD5A2, SRY, SSTR5, STAG3, STAT1, STK11, STRA6,
SUFU, TAC3, TACR3, TALDO1, TBC1D20, TBL2, TBX1, TBX15, TBX3, TBX6, TERC, TERT, TGFBR1, TGFBR2, THOC6, TINF2, TNXB, TP53, TP63, TRAF3IP2, TRIM32, TRMT10A, TSC1, TSC2, TTC8,
TWNK, UBE3B, UBR1, UFD1, USB1, VAMP7, VANGL1, VWF, WAS, WDPCP, WDR11, WIPF1, WNT10A, WNT3, WNT4, WNT5A, WNT7A, WRAP53, WRN, WT1, WWOX
